abnormal multipotent stem cell morphology
Mus musculus, Mouse Genome Informatics, Mammalian Phenotype annotations of single-gene genotypes

any structural anomaly of the specialized cells that are committed to giving rise to cells with particular functions

Identifier: MP:0002400
Parent terms: is a abnormal pluripotent precursor cell morphology
Child terms with annotated genes: abnormal neural crest cell morphology (31)

Genes whose perturbation gives this phenotype (1):
- Foxc2 (forkhead box C2): Foxc2<tm1Blh>/Foxc2<tm1Blh> PMID:9106663

Further genes annotated to more specific terms (31):
- Med23 (mediator complex subunit 23)
- Rtel1 (regulator of telomere elongation helicase 1)
- Six1 (sine oculis-related homeobox 1)
- Kitl (kit ligand)
- Fscn1 (fascin actin-bundling protein 1)
- Kit (Kit proto-oncogene receptor tyrosine kinase)
- Nedd4 (neural precursor cell expressed, developmentally down-regulated 4)
- Sox10 (SRY (sex determining region Y)-box 10)
- Pdgfra (platelet derived growth factor receptor, alpha polypeptide)
- Efnb2 (ephrin B2)
- Zic2 (zinc finger protein of the cerebellum 2)
- Hhat (hedgehog acyltransferase)
- Fgfr1 (fibroblast growth factor receptor 1)
- Gli3 (GLI-Kruppel family member GLI3)
- Edn3 (endothelin 3)
- Gbx2 (gastrulation brain homeobox 2)
- Tcof1 (treacle ribosome biogenesis factor 1)
- Mrtfb (myocardin related transcription factor B)
- Ets1 (Ets proto-oncogene 1, transcription factor)
- Kifbp (kinesin family binding protein)
- Nf1 (neurofibromin 1)
- Cited2 (Cbp/p300-interacting transactivator, with Glu/Asp-rich carboxy-terminal domain, 2)
- Kdr (kinase insert domain protein receptor)
- Ltbp1 (latent transforming growth factor beta binding protein 1)
- Pax9 (paired box 9)
- Phox2b (paired-like homeobox 2b)
- Ptk7 (PTK7 protein tyrosine kinase 7)
- Ret (ret proto-oncogene)
- Rps7 (ribosomal protein S7)
- pal
- Zeb2 (zinc finger E-box binding homeobox 2)
